Organism: Bos taurus
Source: Gene Ontology annotations
Aspect: biological process
Evidence codes: ISS sequence or structural similarity

Genes annotated directly: involved in, ISS (4):
- FNTA (farnesyltransferase, CAAX box, subunit alpha)
- RABGGTA (Rab geranylgeranyltransferase subunit alpha)
- PGGT1B (protein geranylgeranyltransferase type I subunit beta)
- RABGGTB (Rab geranylgeranyltransferase subunit beta)

GO term: protein geranylgeranylation
The covalent attachment of a geranylgeranyl group to a protein.
Identifier: GO:0018344
Synonyms: protein amino acid geranylgeranylation
Parent terms: is a protein prenylation
